# ESCRT-0 complex

Organism: Aspergillus nidulans FGSC A4
Source: Gene Ontology annotations
Aspect: cellular component
Evidence codes: IBA biological aspect of ancestor

A protein complex required for the recycling of Golgi proteins, formation of lumenal membranes and sorting of ubiquitinated proteins into those membranes. This complex includes Vps1p and Hse1p in yeast and the Hrs and STAM proteins in mammals.

Genes annotated directly (2):
- hse1: part of, IBA
- vps27 (ESCRT-0 subunit protein VPS27): part of, IBA

Identifier: GO:0033565
Synonyms: Hrs/STAM complex; Vps27p-Hse1p complex
Parent terms: is a ESCRT complex
